H4K8ac_IMR90 (part 2 of 3)
Homo sapiens, Harmonizome dataset Roadmap Epigenomics Histone Modification Site Profiles

Set type: histone modification site profile
Association: gene-histone modification site profile associations by modification of histone near gene in cell or tissue
Measurement: histone DNA-binding by ChIP-seq

Genes, continued:
HIPK3, HIRA, HJURP, HK2, HLA-E, HLA-H, HLA-L, HLCS, HLTF, HLX, HMBOX1, HMCES, HMCN1, HMG20B, HMGA1P7, HMGB2, HMGCL, HMGCR, HMGCS1, HMGN5, HMGXB3, HNMT, HNRNPA1L2, HNRNPA2B1, HNRNPA3,
HNRNPAB, HNRNPC, HNRNPH2, HNRNPK, HOGA1, HOMEZ, HOOK3, HPDL, HPS4, HRH1, HS1BP3, HS2ST1, HS3ST3A1, HSBP1, HSCB, HSD17B11, HSD17B14, HSD17B4, HSD17B7, HSD17B7P2, HSDL2, HSF1, HSF2, HSF2BP, HSP90AA1,
HSPA14, HSPA4, HSPA4L, HSPA8, HSPA9, HSPB2, HSPB2-C11orf52, HSPB7, HSPB8, HSPBP1, HSPE1, HSPE1-MOB4, HTATIP2, HTATSF1, HTR2B, HTRA3, HTT, HTT-AS, HUWE1, HYAL3, HYCC2, HYKK, IARS1, IBTK, ICA1L,
ICAM4, ICE2, IDH3A, IDH3B, IDH3G, IDI1, IDS, IER5, IFI27L1, IFI27L2, IFI30, IFI44L, IFI6, IFIH1, IFIT1, IFIT3, IFIT5, IFNAR1, IFNGR1, IFRD1, IFT172, IFT22, IFT27, IFT38, IFT52,
IFT54, IFT56, IFT57, IFT70A, IFT70B, IFT81, IFT88, IFTAP, IGBP1, IGF2BP2, IGF2BP3, IGF2R, IGFN1, IGHMBP2, IK, IKBIP, IKBKG, IKZF2, IKZF5, IL10RB, IL12A, IL13RA1, IL1A, IL21R, IL27RA,
IL4I1, IL6ST, IL7R, ILF2, ILF3, ILKAP, ILRUN, IMMP1L, IMMP2L, IMMT, IMP4, IMPA1, IMPACT, INCENP, ING2, ING3, ING5, INIP, INO80, INO80D, INPP1, INPP5F, INPP5J, INPP5K, INPPL1,
INSIG2, INTS10, INTS11, INTS14, INTS15, INTS2, INTS3, INTS4, INTS5, INTS6, INTS9, INVS, IP6K1, IP6K3, IPMK, IPO11, IPO13, IPO4, IPO7, IPO9, IPPK, IQCH, IRAG1, IRAG1-AS1, IRAK1,
IRAK1BP1, IRAK4, IREB2, IRF1, IRF7, IRGQ, ISCA2, ISCU, ISG15, ISG20L2, ISL2, ISOC1, ISOC2, IST1, ISY1, ISY1-RAB43, ISYNA1, ITCH, ITFG1, ITFG2, ITGA3, ITGAE, ITGB3BP, ITM2B, ITPA,
ITPK1, ITPKB, ITPR2, ITSN2, IVD, IWS1, IZUMO1, IZUMO1R, JAGN1, JAK1, JAK2, JAK3, JCAD, JMJD1C, JMJD4, JMJD6, JMJD7, JMJD7-PLA2G4B, JOSD1, JOSD2, JPH2, JPX, JTB, KANSL1L, KARS1,
KAT2A, KAT7, KATNA1, KATNB1, KBTBD2, KBTBD3, KBTBD4, KBTBD7, KCNAB2, KCNE3, KCNJ2, KCNJ5-AS1, KCNN2, KCNQ1OT1, KCNS3, KCTD11, KCTD13, KCTD14, KCTD15, KCTD17, KCTD18, KCTD19, KCTD20, KCTD3, KCTD4,
KCTD5, KCTD7, KCTD9, KDELR2, KDELR3, KDM1A, KDM2A, KDM3B, KDM4A, KDM4C, KDM4D, KDM5A, KDM5C, KDM6A, KDM8, KGD4, KHDC1, KHDC4, KIAA0232, KIAA0513, KIAA0586, KIAA1328, KIAA1614, KIAA1958, KIF14,
KIF16B, KIF17, KIF18A, KIF18B, KIF20A, KIF20B, KIF22, KIF24, KIF27, KIF2C, KIF3A, KIF3B, KIF3C, KIF4A, KIF5A, KIF5B, KIF6, KIF7, KIF9, KIFAP3, KIN, KIZ, KLF11, KLHDC1, KLHDC2,
KLHDC4, KLHL12, KLHL18, KLHL20, KLHL21, KLHL27, KLHL30, KLHL35, KLHL42, KLHL8, KMO, KMT2A, KMT5A, KMT5C, KNOP1, KNSTRN, KPNA1, KPNA2, KPNA5, KPNB1, KPTN, KRABD1, KRABD3, KRAS, KRCC1,
KRT10-AS1, KRT18, KRT7, KRTAP1-5, KRTAP4-6, KRTAP4-7, KRTAP4-9, KTN1, KTN1-AS1, KYAT3, KYNU, L2HGDH, LACC1, LACTB, LAMA2, LAMB2, LAMP1, LAMTOR2, LAMTOR3, LAMTOR4, LAMTOR5, LANCL1, LAP3, LAPTM5, LARP1B,
LARS1, LARS2, LAS1L, LATS1, LBR, LBX2, LCA5, LCMT2, LCOR, LDAF1, LDB3, LDHA, LDOC1, LENG1, LENG8, LEPROTL1, LETM1, LETMD1, LGALS1, LHPP, LIAS, LIAT1, LIFR, LIMA1, LIMCH1,
LIMD1, LIMD2, LIN52, LIN7B, LIN7C, LIN9, LINC00028, LINC00102, LINC00115, LINC00161, LINC00235, LINC00240, LINC00309, LINC00339, LINC00460, LINC00467, LINC00471, LINC00472, LINC00473, LINC00526, LINC00574, LINC00612, LINC00619, LINC00685, LINC00862,
LINC01621, LINC01816, LINC02694, LINC02716, LINC02817, LINC02872, LINC02880, LINC02897, LINS1, LIPT1, LIPT2, LLGL1, LMAN1, LMAN2, LMAN2L, LMBR1, LMBR1L, LMBRD1, LMNB2, LMNTD2, LMO7, LNPEP, LNPK, LNX2, LOC100126784,
LOC100128164, LOC100128398, LOC100128714, LOC100128993, LOC100129027, LOC100129361, LOC100129917, LOC100130451, LOC100130691, LOC100130872, LOC100130950, LOC100130992, LOC100131347, LOC100131564, LOC100131655, LOC100131691, LOC100132891, LOC100133091, LOC100133315, LOC100134868, LOC100270746, LOC100270804, LOC100272217, LOC100287015, LOC100287036,
LOC100287944, LOC100288069, LOC100288842, LOC100288846, LOC100288974, LOC100289230, LOC100289495, LOC100289511, LOC100289561, LOC100379224, LOC100499484, LOC100505715, LOC100506083, LOC100506178, LOC100506469, LOC100506472, LOC100506688, LOC100506844, LOC100507217, LOC100507250, LOC100507462, LOC100507564, LOC100507600, LOC100507634, LOC100630923,
LOC145783, LOC148696, LOC150776, LOC152225, LOC153684, LOC154872, LOC220729, LOC256880, LOC257396, LOC283299, LOC284023, LOC284080, LOC284648, LOC285074, LOC285626, LOC286059, LOC286238, LOC339529, LOC339803, LOC339874, LOC344967, LOC375196, LOC389705, LOC399715, LOC399815,
LOC400548, LOC441242, LOC642846, LOC643542, LOC643733, LOC645434, LOC645513, LOC646626, LOC646999, LOC647323, LOC648987, LOC652276, LOC653653, LOC654342, LOC728024, LOC728084, LOC728323, LOC728613, LOC728730, LOC728743, LOC728752, LOC728819, LOC729506, LOC730101, LOC730102,
LOH12CR2, LOX, LOXL3, LOXL4, LPCAT4, LPGAT1, LPIN3, LPP-AS2, LRBA, LRCH2, LRCH3, LRFN3, LRGUK, LRIF1, LRIG2, LRP10, LRP12, LRP6, LRPAP1, LRPPRC, LRR1, LRRC14, LRRC20, LRRC23, LRRC34,
LRRC40, LRRC41, LRRC46, LRRC47, LRRC49, LRRC56, LRRC57, LRRC58, LRRC71, LRRC75B, LRRC8B, LRRC8E, LRRCC1, LRRIQ1, LRRIQ3, LRRK1, LRRTM2, LRSAM1, LRTOMT, LRWD1, LSG1, LSM10, LSM14A, LSM3, LSM6,
LSM7, LTA4H, LTBP3, LTN1, LTV1, LUC7L3, LURAP1, LUZP2, LXN, LY6E, LY6E-DT, LY6S-AS1, LY96, LYN, LYPLA1, LYPLA2, LYRM2, LYRM4, LYRM7, LYSET, LYSMD1, LYSMD4, LZTFL1, M6PR, MACF1,
MACROD1, MAF1, MAFB, MAFG, MAFG-AS1, MAGED1, MAGEF1, MAGEH1, MAGI1, MAGOH, MAGT1, MAIP1, MAK16, MALSU1, MAML1, MAN1A2, MAN2B1, MAN2B2, MAN2C1, MANBA, MANEA, MANF, MANSC1, MAP1LC3B, MAP1LC3C,
MAP1S, MAP2K1, MAP2K3, MAP2K5, MAP2K6, MAP2K7, MAP3K10, MAP3K11, MAP3K12, MAP3K13, MAP3K4, MAP3K7, MAP4K3, MAP9, MAPDA, MAPK1, MAPK12, MAPK14, MAPK1IP1L, MAPK3, MAPK8IP3, MAPKAP1, MAPKAPK5-AS1, MAPT, MARCHF5,
MARCHF6, MARCHF7, MARCHF8, MARCKS, MARK3, MARK4, MARVELD1, MASTL, MAT2A, MATN2, MATN3, MATR3, MAU2, MBD1, MBD5, MBIP, MBLAC1, MBOAT1, MBTD1, MBTPS1, MBTPS2, MCC, MCCC1, MCCC2, MCEE,
MCFD2, MCM10, MCM2, MCM3, MCM3AP, MCM4, MCM8, MCMBP, MCMDC2, MCPH1, MCRIP1, MCRIP2, MCRS1, MCTS1, MCUB, MDGA1, MDH1B, MDM2, MDM4, ME1, ME2, MEAF6, MECR, MED1, MED10,
MED11, MED12, MED13, MED13L, MED16, MED17, MED18, MED19, MED20, MED23, MED26, MED29, MED30, MED31, MED4, MED6, MED7, MED9, MEDAG, MEF2A, MEF2D, MEGF9, MELTF-AS1, MEMO1, MESP2,
MESTIT1, MET, METAP1, METAP1D, METTL1, METTL13, METTL14, METTL16, METTL18, METTL21A, METTL22, METTL23, METTL25, METTL25B, METTL2A, METTL2B, METTL3, METTL5, METTL6, METTL9, MEX3B, MFAP3, MFHAS1, MFN1, MFN2,
MFSD1, MFSD12, MFSD2A, MFSD6, MFSD8, MGA, MGC12916, MGC27382, MGC72080, MGMT, MIA2, MIA3, MIB1, MIB2, MICAL1, MICALL1, MICOS10, MICOS10-NBL1, MICU1, MIDEAS, MIER1, MIGA2, MIIP, MIMS1, MINDY3,
MINDY4, MINPP1, MIPOL1, MIR1181, MIR1204, MIR1245A, MIR1245B, MIR1248, MIR1281, MIR1292, MIR142, MIR143, MIR1470, MIR153-1, MIR1538, MIR17, MIR190A, MIR210HG, MIR2110, MIR2117, MIR22, MIR2861, MIR30B, MIR3148, MIR3154,
MIR3184, MIR31HG, MIR320A, MIR34B, MIR3613, MIR3655, MIR3661, MIR3913-1, MIR3913-2, MIR3921, MIR3926-1, MIR3926-2, MIR3936HG, MIR3960, MIR3975, MIR3978, MIR4256, MIR4289, MIR4295, MIR4442, MIR4453, MIR4453HG, MIR4469, MIR4472-2, MIR4482,
MIR4497, MIR4519, MIR4523, MIR4536-1, MIR4651, MIR4708, MIR4733, MIR4738, MIR4741, MIR4754, MIR4799, MIR484, MIR485, MIR548G, MIR564, MIR575, MIR623, MIR632, MIR661, MIR668, MIR718, MIR760, MIR933, MIS12, MIS18A,
MIS18BP1, MISO1, MITD1, MIX23, MKI67, MKKS, MKNK1, MKRN2, MKS1, MLC1, MLEC, MLF1, MLH1, MLH3, MLKL, MLST8, MLYCD, MMAB, MMACHC, MME, MMS22L, MMUT, MNS1, MOAP1, MOB3C,
MOB4, MOCOS, MOCS1, MOCS2, MOCS3, MOK, MON1A, MON1B, MON2, MORC2, MORN2, MOSMO, MOV10, MOXD1, MPHOSPH10, MPHOSPH8, MPI, MPP1, MPP3, MPPE1, MPST, MPV17, MPZL3, MRE11, MREG,
MRI1, MRM1, MRM3, MRNIP, MROH8, MRPL1, MRPL10, MRPL12, MRPL13, MRPL14, MRPL15, MRPL16, MRPL18, MRPL19, MRPL2, MRPL21, MRPL27, MRPL3, MRPL30, MRPL35, MRPL37, MRPL39, MRPL40, MRPL43, MRPL44,
MRPL45, MRPL46, MRPL47, MRPL49, MRPL54, MRPL58, MRPL9, MRPS10, MRPS11, MRPS12, MRPS16, MRPS17, MRPS18A, MRPS18C, MRPS2, MRPS21, MRPS22, MRPS26, MRPS27, MRPS30, MRPS31, MRPS35, MRPS5, MRPS7, MRPS9,
MRRF, MRTFB, MSANTD2, MSANTD4, MSH2, MSH3, MSH6, MSL1, MSL3, MSL3B, MSRA, MSRB1, MSRB3, MST1, MSTO2P, MSX2, MT1X, MTA1, MTA2, MTA3, MTARC2, MTBP, MTCH1, MTCH2, MTCP1,
MTERF1, MTERF3, MTERF4, MTF1, MTF2, MTFR1L, MTFR2, MTG2, MTHFD1, MTHFD2L, MTHFS, MTHFSD, MTIF2, MTM1, MTMR10, MTMR12, MTMR14, MTMR2, MTMR6, MTMR7, MTMR9, MTO1, MTOR, MTPAP, MTR,
MTRES1, MTRF1, MTRF1L, MTRFR, MTRR, MTSS2, MTTP, MTX1, MTX2, MTX3, MUL1, MUM1, MUS81, MUSK, MUTYH, MVB12A, MVB12B, MVK, MX1, MX2, MXD4, MYBBP1A, MYBL1, MYCBP, MYCBPAP,
MYH16, MYL6B, MYLK-AS1, MYNN, MYO5A, MYO6, MYO9A, MYPOP, MYSM1, MZT1, MZT2A, MZT2B, N4BP2, NAA10, NAA20, NAA35, NAA38, NAA40, NAA50, NAA60, NAA80, NAALADL2, NAB1, NACA, NACAD,
NADSYN1, NAE1, NAF1, NAGLU, NAGPA, NALCN, NALF1, NAMPT, NANP, NAP1L1, NAP1L4, NARF, NASP, NAT10, NAT9, NATD1, NBAS, NBEAL1, NBPF3, NBR2, NCAPD3, NCAPG, NCAPH, NCAPH2, NCBP1,
NCBP3, NCEH1, NCK1, NCKAP5, NCKIPSD, NCLN, NCOA3, NCOA6, NCOA7, NCOR1, NCSTN, NDE1, NDEL1, NDFIP1, NDN, NDOR1, NDRG3, NDUFA1, NDUFA10, NDUFA11, NDUFA12, NDUFA13, NDUFA2, NDUFA3, NDUFA5,
NDUFA9, NDUFAB1, NDUFAF1, NDUFAF2, NDUFAF4, NDUFAF5, NDUFAF6, NDUFAF7, NDUFB11, NDUFB3, NDUFB4, NDUFB5, NDUFB6, NDUFB8, NDUFB9, NDUFS1, NDUFS2, NDUFS3, NDUFS4, NDUFS5, NDUFV1, NEAT1, NECAB3, NECAP1, NECAP2,
NECTIN3, NEDD4, NEK11, NEK4, NEK7, NELFA, NELFB, NEMF, NEMP2, NEO1, NEU3, NEURL4, NF1, NFAT5, NFATC2, NFATC3, NFKB1, NFKBIB, NFRKB, NFU1, NFXL1, NGDN, NGLY1, NGRN, NHLRC1,
NHLRC2, NHSL1-AS1, NIBAN3, NICN1, NICOL1, NIF3L1, NIFK, NINJ1, NINL, NIP7, NIPA1, NIPA2, NIPAL3, NIPBL, NIPSNAP1, NIPSNAP2, NIPSNAP3A, NIPSNAP3B, NISCH, NIT2, NKAP, NKAPD1, NKIRAS1, NKRF, NLE1,
NLRP1, NLRX1, NMD3, NME1, NME1-NME2, NME6, NME7, NMI, NMNAT1, NMRAL2P, NMT2, NNT, NOA1, NOAZFP, NOB1, NOC2L, NOC3L, NOC4L, NOD1, NOL10, NOL11, NOL12, NOL3, NOL6, NOL7,
NOL8, NOL9, NOLC1, NONO, NOP10, NOP14, NOP2, NOP56, NOPCHAP1, NOSIP, NOTCH3, NOX5, NOXA1, NPAT, NPHP1, NPHP3, NPHP3-ACAD11, NPHP3-AS1, NPL, NPLOC4, NPM1, NPM3, NPRL2, NPRL3, NPTN,
NQO1, NR1H3, NR2C1, NR2C2, NR2C2AP, NR4A3, NRBP2, NRDC, NRDE2, NRP1, NRSN2, NSL1, NSMAF, NSMCE2, NSMF, NSRP1, NSUN3, NSUN4, NSUN5, NSUN5P2, NSUN6, NT5C, NT5DC2, NTAN1, NTF3,
NTN3, NUB1, NUBPL, NUCB1, NUCKS1, NUDC, NUDCD1, NUDCD3, NUDT11, NUDT12, NUDT14, NUDT15, NUDT16, NUDT17, NUDT18, NUDT19, NUDT2, NUDT21, NUDT22, NUDT6, NUDT7, NUDT9, NUFIP1, NUP107, NUP133,
NUP155, NUP160, NUP188, NUP205, NUP210L, NUP35, NUP42, NUP43, NUP54, NUP58, NUP85, NUP88, NUP93, NUP98, NUS1, NUSAP1, NXF1, NXPE3, NXT1, NYAP1, OAS3, OAT, OBI1, OBSL1, OCEL1,
OCIAD1, OCRL, ODAD2, ODAD4, ODC1, ODF2, ODR4, OFD1, OGA, OGDH, OGFOD2, OGFR, OGFRL1, OGT, OLA1, OLFML2A, OMA1, OPA1, OPA3, OPHN1, OPLAH, OR2F2, OR2S2, OR4F6, OR51T1,
ORC2, ORC4, ORC5, ORC6, ORMDL1, ORMDL2, OS9, OSBPL11, OSBPL1A, OSBPL7, OSBPL8, OSCP1, OSGEP, OSGEPL1, OSGIN1, OSR2, OSTC, OSTM1, OTUD4, OTUD5, OTUD6B, OXLD1, OXSM, P2RX4, P2RX6,
P2RX6P, P2RX7, P2RY13, P3H1, P3H3, P3H4, P4HA1, P4HTM, PABIR1, PABIR3, PABPC1L, PACC1, PACRGL, PACS1, PACS2, PACSIN2, PAF1, PAFAH1B3, PAFAH2, PAICS, PAIP2, PAK1, PAK1IP1, PAK2, PAK4,
PAK6, PALB2, PALM, PALMD, PALS1, PALS2, PAM, PAN2, PAN3, PAN3-AS1, PANK1, PANK3, PAPOLA, PAPOLG, PAPPA, PAPSS1, PAPSS2, PAQR3, PAQR8, PARG, PARK7, PARP10, PARP11, PARP14, PARP15,
PARP16, PARP2, PARP3, PARP4, PARP9, PARS2, PAXBP1, PAXX, PBDC1, PBRM1, PBX1, PBX2, PBXIP1, PCBD2, PCCA, PCDH7, PCDHGA6, PCDHGA7, PCDHGB1, PCDHGB3, PCDHGB5, PCED1A, PCF11, PCGF1, PCGF3,
PCGF6, PCMTD2, PCNA-AS1, PCNP, PCNX1, PCNX2, PCOTH, PCSK4, PCSK7, PCTP, PCYOX1, PCYT1A, PDAP1, PDCD10, PDCD11, PDCD2, PDCD2L, PDCD5, PDCD7, PDCL3, PDE12, PDE3A, PDE5A, PDE6D, PDGFD,
PDHA1, PDHX, PDIA3, PDIA5, PDIK1L, PDK3, PDK4, PDP1, PDS5A, PDSS1, PDSS2, PDXDC1, PDXDC2P-NPIPB14P, PDZD11, PDZD8, PDZK1, PDZRN3, PEAK3, PEBP1, PECR, PEF1, PEG10, PEMT, PEPD, PET100,
PET117, PEX1, PEX10, PEX11A, PEX11G, PEX13, PEX16, PEX3, PEX39, PEX5, PEX6, PEX7, PFDN1, PFKM, PFN1, PFN4, PGAM1, PGAM5, PGAP1, PGAP2, PGAP3, PGAP4, PGAP6, PGBD1, PGBD2,
PGBD4, PGGT1B, PGM2, PGM2L1, PGP, PGPEP1, PHACTR4, PHAF1, PHB1, PHB2, PHC1, PHETA1, PHF10, PHF11, PHF14, PHF2, PHF20L1, PHF21A, PHF5A, PHF6, PHF7, PHKA1, PHKA2, PHKB, PHKG2,
PHLDA2, PHOSPHO1, PHOSPHO2, PHOSPHO2-KLHL23, PHPT1, PHTF1, PHYKPL, PI4KA, PIAS1, PIAS3, PIAS4, PIBF1, PICALM, PICK1, PIDD1, PIGA, PIGB, PIGC, PIGF, PIGG, PIGH, PIGK, PIGM, PIGN, PIGP,
PIGS, PIGT, PIGU, PIGX, PIK3C3, PIK3CA, PIK3R1, PIKFYVE, PILRB, PIM1, PIMREG, PIN1, PIN4, PINK1, PINX1, PIP4P1, PIP4P2, PIP5KL1, PITHD1, PITPNA, PITPNC1, PJA1, PJVK, PKD2L2, PKIA,
PKIB, PKIG, PKN2, PKP3, PLA2G12A, PLA2G4A, PLA2G4C, PLA2R1, PLAA, PLAAT4, PLAC9, PLAG1, PLAGL2, PLBD2, PLCD4, PLCG1, PLCXD1, PLD3, PLD6, PLEK2, PLEKHA1, PLEKHA2, PLEKHA8, PLEKHG3, PLEKHG7,
PLEKHH1, PLEKHM1P1, PLEKHN1, PLK4, PLOD2, PLOD3, PLPBP, PLPP3, PLPP7, PLRG1, PLS1, PLSCR4, PMAIP1, PMF1, PMF1-BGLAP, PMM1, PMM2, PMPCB, PMS1, PMS2, PMS2P3, PMS2P5, PMVK, PNN, PNO1,
PNPLA3, PNPLA4, PNPO, PNPT1, PNRC2, POC1A, PODN, POFUT1, POFUT4, POGK, POGLUT1, POGLUT3, POLA1, POLA2, POLB, POLD2, POLD3, POLDIP2, POLDIP3, POLE2, POLE3, POLE4, POLH, POLI, POLL,
POLQ, POLR1A, POLR1B, POLR1C, POLR1D, POLR1H, POLR2D, POLR2E, POLR2H, POLR2I, POLR2J3, POLR2J4, POLR2K, POLR3A, POLR3C, POLR3D, POLR3F, POLR3K, POLRMT, POM121, POM121C, POMK, POMT2, POMZP3, PON2,
POP4, POP7, POPDC3, PORCN, POT1, POU6F1, PP12613, PPARG, PPAT, PPCDC, PPCS, PPDPF, PPFIA1, PPFIBP1, PPHLN1, PPIA, PPIB, PPIC, PPID, PPIE, PPIEL, PPIH, PPIL4, PPIL6, PPM1B,
PPM1D, PPM1F, PPM1G, PPME1, PPOX, PPP1CA, PPP1CB, PPP1CC, PPP1R12A, PPP1R12C, PPP1R14B, PPP1R21, PPP1R37, PPP1R3F, PPP1R42, PPP1R7, PPP1R9B, PPP2CA, PPP2CB, PPP2R3B, PPP2R5A, PPP2R5B, PPP2R5E, PPP3CA-DT, PPP3CB,
PPP3R1, PPP4R2, PPP4R3A, PPP4R3B, PPP6C, PPP6R3, PPT1, PRCC, PRCD, PRCP, PRDM10, PRDM10-DT, PRDM2, PRDX1, PRDX4, PRDX5, PRELID2, PRELID3A, PREP, PRH1-PRR4, PRIM1, PRKAA1, PRKAA2, PRKAB1, PRKAB2,
PRKACB, PRKAG1, PRKAR1A, PRKAR1B, PRKAR2A, PRKD1, PRKDC, PRKRA, PRKRIP1, PRL, PRMT2, PRMT3, PRMT5, PRMT6, PRMT7, PRMT9, PRNP, PROCR, PRORSD1P, PROS1, PROSER1, PROSER2, PRPF18, PRPF3, PRPF31,
PRPF38B, PRPF39, PRPF4, PRPF40A, PRPF8, PRPS1, PRR11, PRR12, PRR13, PRR14, PRR29, PRR34, PRR7, PRRC1, PRRC2C, PRRT3, PRTFDC1, PRTG, PRXL2A, PRXL2C, PSAP, PSAT1, PSEN1, PSEN2, PSENEN,
PSG2, PSIP1, PSKH1, PSMA4, PSMA5, PSMA6, PSMB1, PSMB2, PSMB4, PSMB5, PSMB6, PSMC1, PSMC3, PSMC3IP, PSMC4, PSMC5, PSMC6, PSMD10, PSMD13, PSMD14, PSMD3, PSMD4, PSMD5, PSMD6, PSMD8,
PSMD9, PSME3IP1, PSMG1, PSMG3, PSPC1, PSPH, PTAR1, PTCD2, PTCD3, PTDSS1, PTER, PTGES3, PTGR1, PTGR2, PTGS2, PTK2B, PTK6, PTK7, PTOV1, PTP4A1, PTPA, PTPDC1, PTPMT1, PTPN13, PTPN18,
PTPN22, PTPN23, PTPRH, PTPRJ, PTPRK, PTPRQ, PTRH1, PTRH2, PTRHD1, PTTG1, PUF60, PUM1, PUS1, PWP1, PWWP2B, PXMP4, PXT1, PYCARD, PYCR1, PYCR2, PYCR3, PYGO2, PYROXD2, QARS, QDPR,
QPCT, QPCTL, QPRT, QRICH1, QRSL1, QSER1, QTRT2, R3HCC1L, R3HDM1, R3HDM2, R3HDM4, RAB10, RAB11B, RAB11FIP2, RAB12, RAB15, RAB18, RAB1A, RAB22A, RAB27A, RAB27B, RAB28, RAB2A, RAB2B, RAB30,
RAB31, RAB33B, RAB38, RAB3GAP2, RAB3IL1, RAB43, RAB4B, RAB4B-EGLN2, RAB5A, RAB5C, RAB5IF, RAB6A, RAB6B, RAB7A, RABEP2, RABEPK, RABGAP1, RABGGTA, RABL2A, RAC1, RAD17, RAD18, RAD21L1, RAD23B, RAD51,
RAD51AP1, RAD51C, RAD52, RAD54B, RAD54L, RAD9A, RAD9B, RAE1, RAI14, RALB, RALBP1, RALGAPB, RALGDS, RALY, RAMAC, RANBP1, RANBP10, RANBP2, RANBP6, RANGRF, RAP1A, RAP1GDS1, RAP2A, RAP2B, RAP2C,
RAPGEF3, RAPH1, RARB, RARG, RARRES1, RARS1, RASA1, RASAL2, RASL11B, RASSF3, RASSF7, RASSF8, RB1CC1, RBAK, RBAK-RBAKDN, RBBP4, RBBP5, RBBP7, RBBP8, RBBP9, RBCK1, RBFA, RBFOX2, RBIS, RBL1,
RBM10, RBM12, RBM12B-AS1, RBM14, RBM14-RBM4, RBM15, RBM15B, RBM18, RBM19, RBM22, RBM23, RBM25, RBM26, RBM26-AS1, RBM27, RBM28, RBM33, RBM34, RBM39, RBM41, RBM42, RBM48, RBM7, RBM8A, RBMX,
RBMX2, RBMXL1, RBP1, RBPMS, RBPMS2, RBSN, RCAN1, RCAN3, RCAN3AS, RCBTB1, RCBTB2, RCN2, RCOR3, RDM1, RDX, RECQL, RECQL5, REEP4, REL, RELA, RELB, RELCH, RELL2, RELT, RER1,
RETREG3, RETSAT, REV3L, REX1BD, REXO1, REXO4, RFC3, RFC4, RFC5, RFK, RFNG, RFT1, RFTN2, RFWD3, RFX1, RFX5, RFXANK, RGL2, RGP1, RGS10, RGS11, RGS17, RGS9, RGS9BP, RHBDD2,
RHEBL1, RHNO1, RHOA, RHOB, RHOT1, RHOT2, RHPN1, RHPN1-AS1, RIBC1, RIBC2, RIC1, RIC8A, RIC8B, RICTOR, RIDA, RIF1, RIGI, RILPL1, RILPL2, RIMKLB, RIMOC1, RIOK1, RIOK2, RIOK3, RIOX1
